Organism: Rattus norvegicus
Source: Alliance of Genome Resources disease annotations
Evidence codes: IEA electronic annotation

Associated genes (1):
- Pla2g6 (phospholipase A2 group VI): implicated via orthology, IEA based on PLA2G6 (Hsa)

Disease: neurodegeneration with brain iron accumulation 2B
A neurodegeneration with brain iron accumulation that has material basis in autosomal recessive inheritance of mutation in the PLA2G6 gene on chromosome 22q13.1.
Identifier: DOID:0110736
Synonyms: atypical neuroaxonal dystrophy; NBIA2B; Neurodegeneration With Brain Iron Accumulation, PLA2G6-Related
Parent terms: is a autosomal recessive disease; is a neurodegeneration with brain iron accumulation
